NEAMINE
Homo sapiens, Probes & Drugs

Targets (4):
- LRAT (lecithin retinol acyltransferase): biochemical pActivity 4.41
- LEF: biochemical pActivity 4.37
- REV: biochemical pActivity 4.68
- TAT (tyrosine aminotransferase): biochemical pActivity 4.55
